Organism: Sus scrofa
Source: Gene Ontology annotations
Aspect: molecular function
Evidence codes: IBA biological aspect of ancestor; IEA electronic annotation

Genes annotated directly (6):
- ALG1 (ALG1 chitobiosyldiphosphodolichol beta-mannosyltransferase): enables, IEA; IBA
- ALG3: enables, IEA
- DPY19L1 (dpy-19 like C-mannosyltransferase 1): enables, IEA; IBA
- DPY19L3 (dpy-19 like C-mannosyltransferase 3): enables, IEA; IBA
- POMT1 (protein O-mannosyltransferase 1): enables, IEA
- POMT2 (protein O-mannosyltransferase 2): enables, IEA

Genes annotated directly: enables, IBA (5):
DPY19L4 TMTC2 TMTC3 TMTC4 DPY19L2

Further genes annotated to more specific terms (10):
ALG11, ALG12, ALG2, ALG9, DPM1, PIGV, PIGZ, QTMAN, TMEM260, TMTC1

GO term: mannosyltransferase activity
Catalysis of the transfer of a mannosyl group to an acceptor molecule, typically another carbohydrate or a lipid.
Identifier: GO:0000030
Parent terms: is a hexosyltransferase activity
Child terms with annotated genes: alpha-1,6-mannosyltransferase activity (3); alpha-1,2-mannosyltransferase activity (3); alpha-1,3-mannosyltransferase activity (2); dolichyl-phosphate-mannose-protein mannosyltransferase activity (7); GPI mannosyltransferase activity (1); dolichyl-phosphate beta-D-mannosyltransferase activity (1); tRNA-queuosine(34) beta-mannosyltransferase activity (1); beta-1,4-mannosyltransferase activity (1); GlcNAc(2)-PP-Dol mannosyltransferase activity (5)
